Organism: Homo sapiens
Source: Harmonizome dataset Kinase Library Serine Threonine Kinome Atlas
Set type: kinase
Association: substrate-kinase associations from high-thorughput phosphoproteomics data
Measurement: protein phosphorylation by PSPA

Genes (100):
MAP3K7, TRA2A, ARHGEF12, SNTB2, TTN, LMO7, RIPOR2, PROB1, TIAM1, EPC1, RRAD, BSN, TJP2, TNS1, NET1, SENP7, MINK1, REM2, DENND6A, SKIC2, CDK18, CDK17, CDKN1A, MCOLN2, CASP9,
RPTOR, KIAA1614, GPSM2, RPS27A, SH3BP4, FCMR, SHROOM2, PELI1, CEP170B, MYO5B, PDE4B, SELENON, RECQL4, TCF20, RAB18, KMT2D, ZRANB1, MTMR4, PLEKHA6, RANBP2, HDGFL2, PRRT3, CFTR, PRR14, PDE4D,
ANKS1A, LYL1, AJM1, JAKMIP1, ZNRF2, FLNA, NUP98, APC, NSUN5, RSBN1, CAVIN2, CHERP, DSP, KIAA1217, ADCY6, RFFL, NCOA6, UBA52, KLC2, KLC3, KLC4, UVSSA, HERC4, NCAPH2, CCDC88B,
LSR, FOXO3, FOXO4, UBR5, CCNY, ZNF318, SCLT1, GPR174, PPP6R3, PPIP5K2, FAM199X, KCNH2, REEP4, REEP2, FOXO1, AKAP11, JPH3, SF1, CTNND1, UBB, UBC, TFAM, REEP1, REEP3, OSBPL10

Gene set: BRSK1
BR serine/threonine kinase 1.  (NCBI Entrez Gene Database, 84446)
